Organism: Drosophila melanogaster
Source: Gene Ontology annotations
Aspect: cellular component
Evidence codes: IBA biological aspect of ancestor; IDA direct assay; IEA electronic annotation; IMP mutant phenotype; ISS sequence or structural similarity

Genes annotated directly (89):
- Abl (Abl tyrosine kinase): located in, IDA PMID:11756472; IDA PMID:2175256
- Abp1 (Actin binding protein 1): located in, IDA PMID:24841972
- Acsl (Acyl-CoA synthetase long-chain): located in, IDA PMID:22543973
- Apc (APC-like): located in, IDA PMID:12297097
- Aplip1 (APPL-interacting protein 1): located in, IDA PMID:16332540
- Appl (beta amyloid protein precursor-like): located in, IDA PMID:23152602; IDA PMID:23658195; IDA PMID:8764652
- Arl8 (ADP ribosylation factor-like 8): located in, IDA PMID:30115618; IDA PMID:30174114; IEA
- arm (armadillo): located in, IDA PMID:11756472
- armi (armitage): located in, IDA PMID:16413491
- Bace (beta-site APP-cleaving enzyme): located in, IDA PMID:23152602
- bdl (borderless): is active in, IBA | located in, IEA
- beta-Spec (beta Spectrin): located in, IDA PMID:17121810
- bsk (basket): located in, IDA PMID:20035736; IDA PMID:26586184
- CadN (Cadherin-N): located in, IDA PMID:19343204
- CaMKII (Calcium/calmodulin-dependent protein kinase II): is active in, IBA | located in, IDA PMID:16413491; IEA
- Catsup (Catecholamines up): located in, IDA PMID:21985068
- Cdc42 (Cell division cycle 42): located in, IDA PMID:19498173
- Cdk5alpha (Cdk5 activator-like protein): located in, IDA PMID:10837225
- CG13531 (uncharacterized protein): is active in, IBA | located in, ISS
- ckn (caskin): is active in, IBA | located in, IDA PMID:21430143
- CLIP-190 (Cytoplasmic linker protein 190): located in, IDA PMID:25694447
- Cpn (Calphotin): located in, IDA PMID:8094559; IDA PMID:8434015
- Dab (Disabled): located in, IDA PMID:7680635
- dlp (dally-like): located in, IDA PMID:15043815
- drl (derailed): located in, IDA PMID:19874787; IEA
- drpr (draper): located in, IMP PMID:16772169; IEA
- Dscam1 (Down syndrome cell adhesion molecule 1): located in, IDA PMID:17482551; IEA
- Efa6 (Exchange factor for Arf 6): located in, IDA PMID:31718774; IEA
- ena (enabled): located in, IDA PMID:11756472; IDA PMID:16003769
- Fas2 (Fasciclin 2): is active in, IBA | located in, IDA PMID:15525663; IDA PMID:1913818; IDA PMID:23658195
- fra (frazzled): located in, IDA PMID:12592406
- fry (furry): located in, IDA PMID:15479641
- futsch (futsch): located in, IDA PMID:17646657
- fzr (fizzy-related): located in, IDA PMID:20890296
- gek (genghis khan): located in, IDA PMID:22007130
- gogo (golden goal): located in, IDA PMID:18341990
- Gr33a (Gustatory receptor 33a): is active in, IBA | located in, IDA PMID:19765987
- Gr66a (Gustatory receptor 66a): is active in, IBA | located in, IDA PMID:16979558
- heca (headcase): located in, IDA PMID:23197702
- hep (hemipterous): located in, IDA PMID:20035736
- Imp (IGF-II mRNA-binding protein): located in, IDA PMID:24656828
- InR (Insulin-like receptor): is active in, IBA | located in, IEA
- kcc (kazachoc): located in, IDA PMID:24971529
- kek6 (kekkon 6): located in, IDA PMID:28846707
- kra (krasavietz): located in, IDA PMID:17409115
- Lar (Leukocyte-antigen-related-like): located in, IDA PMID:15043815; IDA PMID:18237413
- Lis-1 (Lissencephaly-1): located in, IDA PMID:11056531
- mas (masquerade): located in, IDA PMID:8817456; IEA
- Mkk4 (MAP kinase kinase 4): located in, IDA PMID:20035736
- Nak (Numb-associated kinase): located in, IDA PMID:22017988
- Nrg (Neuroglian): located in, IDA PMID:23658195; IEA
- Nrt (Neurotactin): located in, IDA PMID:23658195
- nrv2 (nervana 2): located in, IDA PMID:25294943
- nudE (nudE): located in, IDA PMID:25908857
- otk (off-track): is active in, IBA | located in, IDA PMID:1371458
- path (pathetic): located in, IDA PMID:26063572; IEA
- ple (pale): is active in, IBA | located in, IEA
- plum (plum): located in, IDA PMID:23664613
- Prosap (prosap): located in, IDA PMID:29074576
- Ptp10D (Protein tyrosine phosphatase 10D): located in, IDA PMID:18237413
- Ptp4E (Protein tyrosine phosphatase 4E): located in, IDA PMID:18237413
- Ptp69D (Protein tyrosine phosphatase 69D): located in, IDA PMID:18237413
- Ptp99A (Protein tyrosine phosphatase 99A): located in, IDA PMID:18237413
- pyd (polychaetoid): located in, IDA PMID:18423436
- Rab3-GAP (Rab3 GTPase activating protein): located in, IDA PMID:21338884; IEA
- Rdl (Resistant to dieldrin): located in, IDA PMID:18093529; IEA
- ReepB (Receptor expression enhancing protein B): located in, IDA PMID:28742022
- ringer (ringmaker): located in, IDA PMID:27422099; IEA
- robo1 (roundabout 1): located in, IDA PMID:12592406; IDA PMID:15043815; IDA PMID:19874787
- robo2 (roundabout 2): located in, IDA PMID:19874787
- robo3 (roundabout 3): located in, IDA PMID:19874787
- rpk (ripped pocket): located in, IDA PMID:23103192
- rsh (radish): is active in, IBA | located in, IDA PMID:21422168
- Rtnl1 (Reticulon-like1): is active in, IBA | located in, IDA PMID:22543973; IDA PMID:28742022
- Sac1 (Sac1 phosphatase): located in, IDA PMID:22042447
- Scamp (scamp): located in, IDA PMID:19144841
- Sdc (Syndecan): located in, IDA PMID:15043815
- SerT (Serotonin transporter): located in, IDA PMID:16470720
- sgg (shaggy): located in, IDA PMID:15269269; IEA
- sli (slit): located in, IDA PMID:15043815
- smo (smoothened): colocalizes with, IDA PMID:24768000
- sNPF (short neuropeptide F precursor): located in, IDA PMID:19619547
- Srpk79D (Serine-arginine protein kinase at 79D): located in, IDA PMID:19771148; IEA
- tau (tau): is active in, IBA | located in, IDA PMID:20881132
- trc (tricornered): located in, IDA PMID:15479641
- trio (trio): located in, IDA PMID:10798397; IEA
- unc-104 (uncoordinated-104): located in, IDA PMID:24558258; IDA PMID:30174114; IEA
- wnd (wallenda): located in, IDA PMID:20921142
- X11L (X11L): located in, IDA PMID:23658195

Genes annotated directly: is active in, IBA (74):
- boi (brother of ihog)
- Bsg (Basigin)
- CG13506 (uncharacterized protein)
- CG34353 (uncharacterized protein)
- CG7166 (uncharacterized protein)
- Cont (Contactin)
- DAT (Dopamine transporter)
- DCTN1-p150 (Dynactin 1, p150 subunit)
- Dred (Dctn1-related)
- Dscam2 (Down syndrome cell adhesion molecule 2)
- Dscam3 (Down syndrome cell adhesion molecule 3)
- Dscam4 (Down syndrome cell adhesion molecule 4)
- Gr10a (Gustatory receptor 10a)
- Gr10b (Gustatory receptor 10b)
- Gr21a (Gustatory receptor 21a)
- Gr22a (Gustatory receptor 22a)
- Gr22b (Gustatory receptor 22b)
- Gr22c (Gustatory receptor 22c)
- Gr22d (Gustatory receptor 22d)
- Gr22e (Gustatory receptor 22e)
- Gr22f (Gustatory receptor 22f)
- Gr23a (Gustatory receptor 23a)
- Gr28a (Gustatory receptor 28a)
- Gr28b (Gustatory receptor 28b)
- Gr2a (Gustatory receptor 2a)
- Gr32a (Gustatory receptor 32a)
- Gr36a (Gustatory receptor 36a)
- Gr36b (Gustatory receptor 36b)
- Gr36c (Gustatory receptor 36c)
- Gr39a (Gustatory receptor 39a)
- Gr39b (Gustatory receptor 39b)
- Gr43a (Gustatory receptor 43a)
- Gr47a (Gustatory receptor 47a)
- Gr47b (Gustatory receptor 47b)
- Gr57a (Gustatory receptor 57a)
- Gr58a (Gustatory receptor 58a)
- Gr58b (Gustatory receptor 58b)
- Gr58c (Gustatory receptor 58c)
- Gr59a (Gustatory receptor 59a)
- Gr59b (Gustatory receptor 59b)
- Gr59c (Gustatory receptor 59c)
- Gr59d (Gustatory receptor 59d)
- Gr59e (Gustatory receptor 59e)
- Gr59f (Gustatory receptor 59f)
- Gr63a (Gustatory receptor 63a)
- Gr68a (Gustatory receptor 68a)
- Gr77a (Gustatory receptor 77a)
- Gr85a (Gustatory receptor 85a)
- Gr89a (Gustatory receptor 89a)
- Gr8a (Gustatory receptor 8a)
- Gr93a (Gustatory receptor 93a)
- Gr93b (Gustatory receptor 93b)
- Gr93c (Gustatory receptor 93c)
- Gr93d (Gustatory receptor 93d)
- Gr94a (Gustatory receptor 94a)
- Gr97a (Gustatory receptor 97a)
- Gr98a (Gustatory receptor 98a)
- Gr98b (Gustatory receptor 98b)
- Gr98c (Gustatory receptor 98c)
- Gr98d (Gustatory receptor 98d)
- Gr9a (Gustatory receptor 9a)
- ihog (interference hedgehog)
- ImpL2 (Ecdysone-inducible gene L2)
- klg (klingon)
- otk2 (off-track2)
- Ror (Ror)
- Syt1 (Synaptotagmin 1)
- Syt4 (Synaptotagmin 4)
- Syt7 (Synaptotagmin 7)
- Sytalpha (Synaptotagmin alpha)
- tutl (turtle)
- Unc-76 (Uncoordinated 76)
- unc80 (uncoordinated 80)
- wrapper (wrapper)

Genes annotated directly: located in, IEA (35):
fne pk t Fsn hiw Ggamma30A orb2 Sarm CarT Rac1 HDAC6 Pak Gbeta76C Ser tok Rab2 ATP6AP2 Ten-a Tao spn-F Trim9 LanA Ir25a brp axo
PRL-1 nwk rogdi dock sick Galphaq GlyRS RhoGAP1A cpx p130CAS

Further genes annotated to more specific terms (105):
Alk, alphaSnap, Ank2, Arp1, Arp10, Atg8a, Blos3, Burs, cact, CASK, Cbp53E, CCKLR-17D1, CG33111, CG42837, CG8004, ChAT, chb, comt, Con, Csp, cup, DAAM, DCTN2-p50, DCTN5-p25, Dhc62B,
Dhc64C, dl, Dlc90F, dlg1, Eaat1, Eb1, Efhc1.1, EndoA, erm, Exo70, Exo84, Fak, fh, fusl, g, Grip, gukh, Itpr, jar, jeb, Kap3, Khc, Klp64D, Klp68D, Lamp1,
Liprin-alpha, Lrp4, Lrrk, Magi, Marf, metro, Mical, MICAL-like, milt, mir-274, Miro, mnb, Mob4, mtg, na, NetA, NetB, Nrx-1, nSyb, par-1, par-6, Past1, Pldn, pod1, prt,
psidin, Ptth, pum, Rab1, Rab11, Rab3-GEF, Rab5, ric8a, Rop, Sec15, Sec5, Sec8, SH3PX1, Shaw, Shawl, shot, sky, Snap25, spartin, spas, stau, Syn, Synd, Synj, Syx1A,
unc-13, VAChT, Vmat, Vps35, wg

GO term: axon
The long process of a neuron that conducts nerve impulses, usually away from the cell body to the terminals and varicosities, which are sites of storage and release of neurotransmitter.
Identifier: GO:0030424
Parent terms: is a neuron projection
Child terms with annotated genes: main axon (2); distal axon (117); axon cytoplasm (27)
